MARCKS (Homo sapiens): relations recorded in curated interaction databases

MARCKS interacts with AAAS (BioGRID) [PMID 34079125]; AAR2 (BioGRID) [PMID 28515276]; ABCC1 (BioGRID) [PMID 34079125]; ABCD3 (BioGRID) [PMID 34079125]; ABLIM1 (BioGRID) [PMID 34079125]; ACBD3 (BioGRID) [PMID 34079125]; ACE2 (BioGRID) [PMID 36584595]; ACSL3 (BioGRID) [PMID 34079125]; ADD1 (BioGRID) [PMID 34079125]; ADD2 (BioGRID) [PMID 34079125]; ADD3 (BioGRID) [PMID 34079125]; ADGRL2 (BioGRID) [PMID 34079125]; AFDN (BioGRID) [PMID 34079125]; AGPAT1 (BioGRID) [PMID 34079125]; AHCY (IntAct) [PMID 28877994]; AHCYL1 (BioGRID) [PMID 34079125]; AHCYL2 (BioGRID) [PMID 34079125]; AKAP1 (BioGRID) [PMID 34079125]; AKAP5 (BioGRID) [PMID 34079125]; AKT3 (IntAct/BioGRID) [PMID 32707033]; ALDH1A2 (BioGRID) [PMID 34079125]; ALDH3A2 (BioGRID) [PMID 34079125]; ALDOA (BioGRID) [PMID 24981860]; AMDHD2 (BioGRID) [PMID 35831314]; ANK2 (BioGRID) [PMID 34079125].
MARCKS interacts with ANK3 (BioGRID) [PMID 34079125]; ANKLE2 (BioGRID) [PMID 34079125]; ANKRD26 (BioGRID) [PMID 34079125]; ANKS1A (BioGRID) [PMID 34079125]; ANO6 (BioGRID) [PMID 34079125]; ANP32A (BioGRID) [PMID 24981860]; ANP32B (BioGRID) [PMID 24981860]; ANXA5 (BioGRID) [PMID 24981860]; AP1B1 (BioGRID) [PMID 34079125]; APOL2 (BioGRID) [PMID 34079125]; ARF1 (BioGRID) [PMID 34079125]; ARF5 (BioGRID) [PMID 34079125]; ARF6 (BioGRID) [PMID 34079125]; ARFGAP2 (BioGRID) [PMID 34079125]; ARFGAP3 (BioGRID) [PMID 34079125]; ARFIP1 (BioGRID) [PMID 34079125]; ARHGAP1 (BioGRID) [PMID 34079125]; ARHGAP39 (BioGRID) [PMID 32203420]; ARHGDIA (BioGRID) [PMID 30942445]; ARL13B (BioGRID) [PMID 34079125]; ARL15 (BioGRID) [PMID 35844135]; ARL6IP5 (BioGRID) [PMID 34079125]; ATF2 (IntAct/BioGRID) [PMID 22304920]; ATP13A1 (BioGRID) [PMID 34079125]; ATP13A3 (BioGRID) [PMID 34079125].
MARCKS interacts with ATP1A1 (BioGRID) [PMID 34079125]; ATP2B1 (BioGRID) [PMID 34079125]; ATP2B4 (BioGRID) [PMID 34079125]; ATP5F1B (BioGRID) [PMID 34079125]; ATP5F1C (BioGRID) [PMID 34079125]; ATP5IF1 (BioGRID) [PMID 24981860]; ATP6AP2 (BioGRID) [PMID 34079125]; AUP1 (BioGRID) [PMID 34079125]; AXL (IntAct/BioGRID) [PMID 35384245]; B3GLCT (BioGRID) [PMID 35831314]; BAIAP2L1 (BioGRID) [PMID 34079125]; BAP1 (BioGRID) [PMID 35446349]; BASP1 (BioGRID) [PMID 24981860, 34079125]; BCAP31 (BioGRID) [PMID 34079125]; BET1 (BioGRID) [PMID 34079125]; BIRC3 (BioGRID) [PMID 30948266]; BMI1 (IntAct) [PMID 34316702]; BSG (BioGRID) [PMID 34079125]; C11orf52 (BioGRID) [PMID 34079125]; C1orf198 (BioGRID) [PMID 34079125]; CACHD1 (BioGRID) [PMID 34079125]; CALM1 (BioGRID/HPRD) [PMID 12577052, 24981860]; CALM2 (BioGRID/HPRD) [PMID 12577052, 24981860]; CALM3 (BioGRID/HPRD) [PMID 12577052, 24981860]; CALR (BioGRID) [PMID 24981860].
MARCKS interacts with CAMLG (BioGRID) [PMID 34079125]; CANX (BioGRID) [PMID 30942445]; CAP1 (BioGRID) [PMID 35831314]; CASKIN2 (BioGRID) [PMID 34079125]; CAV1 (BioGRID) [PMID 34079125]; CCDC47 (BioGRID) [PMID 34079125]; CCDC8 (BioGRID) [PMID 34079125]; CCDC88A (BioGRID) [PMID 34079125]; CCDC9 (BioGRID) [PMID 30942445]; CCNE1 (BioGRID) [PMID 10359664]; CCNF (BioGRID) [PMID 36114006]; CD99 (BioGRID) [PMID 34079125]; CDC42 (BioGRID) [PMID 31871319]; CDC42BPA (BioGRID) [PMID 34079125]; CDC42EP1 (BioGRID) [PMID 34079125]; CDC42EP4 (BioGRID) [PMID 34079125]; CDCA3 (BioGRID) [PMID 34079125]; CDH1 (BioGRID) [PMID 25468996]; CDK1 (BioGRID) [PMID 10359664, 34079125]; CDK16 (BioGRID) [PMID 34079125]; CDK2 (BioGRID) [PMID 10359664]; CDK4 (BioGRID) [PMID 10359664]; CDK7 (BioGRID) [PMID 36042349]; CDKAL1 (BioGRID) [PMID 34079125]; CEMIP2 (BioGRID) [PMID 34079125].
MARCKS interacts with CEP78 (BioGRID) [PMID 24981860]; CFTR (IntAct/BioGRID) [PMID 26618866, 29924966, 36012204]; CHCHD3 (BioGRID) [PMID 34079125]; CHERP (BioGRID) [PMID 30942445]; CHMP7 (BioGRID) [PMID 34079125]; CISD1 (BioGRID) [PMID 34079125]; CKAP4 (BioGRID) [PMID 34079125]; CLCC1 (BioGRID) [PMID 34079125]; CLCN7 (BioGRID) [PMID 34079125]; CLDN4 (BioGRID) [PMID 36237976]; CLINT1 (BioGRID) [PMID 34079125]; CNNM3 (BioGRID) [PMID 34079125]; CNOT3 (BioGRID) [PMID 30942445]; CNOT8 (IntAct) [PMID 17353931]; CNP (BioGRID) [PMID 34079125]; COBLL1 (BioGRID) [PMID 34079125]; COPS5 (BioGRID) [PMID 31950832]; COX4I1 (BioGRID) [PMID 34079125]; CPD (BioGRID) [PMID 34079125]; CPNE8 (BioGRID) [PMID 34079125]; CSNK2A1 (BioGRID) [PMID 30942445]; CTNNA1 (BioGRID) [PMID 34079125]; CTNNAL1 (BioGRID) [PMID 34079125]; CTNNB1 (BioGRID) [PMID 34079125]; CTNND1 (BioGRID) [PMID 34079125].
MARCKS interacts with CTSB (HPRD) [PMID 9295331]; CTTN (IntAct) [PMID 28877994]; CXADR (BioGRID) [PMID 34079125]; CYB5R3 (BioGRID) [PMID 34079125]; DBN1 (BioGRID) [PMID 22939629]; DDRGK1 (BioGRID) [PMID 34079125]; DDX39B (BioGRID) [PMID 24981860]; DENND6A (BioGRID) [PMID 34079125]; DEPDC1B (BioGRID) [PMID 34079125]; DFFB (BioGRID) [PMID 22939629]; DHCR7 (BioGRID) [PMID 34079125]; DHRS7 (BioGRID) [PMID 34079125]; DLG1 (BioGRID) [PMID 34079125]; DMD (BioGRID) [PMID 34079125]; DNAJC1 (BioGRID) [PMID 34079125]; DNAJC5 (BioGRID) [PMID 33957083]; DNAJC5B (BioGRID) [PMID 33957083]; DOLPP1 (BioGRID) [PMID 34079125]; DSC2 (BioGRID) [PMID 34079125]; DSG2 (BioGRID) [PMID 34079125]; DTNA (BioGRID) [PMID 34079125]; EEF1A1 (BioGRID) [PMID 35831314]; EEF1E1 (BioGRID) [PMID 34079125]; EFNB1 (BioGRID) [PMID 34079125]; EFNB2 (BioGRID) [PMID 34079125].
MARCKS interacts with EFR3A (BioGRID) [PMID 34079125]; EFR3B (BioGRID) [PMID 34079125]; EFTUD2 (BioGRID) [PMID 28515276]; EGFR (BioGRID) [PMID 34079125]; EHBP1 (BioGRID) [PMID 34079125]; EI24 (BioGRID) [PMID 34079125]; ELAVL1 (BioGRID) [PMID 19322201]; ELOB (BioGRID) [PMID 35831314]; ELOVL2 (BioGRID) [PMID 34079125]; EMD (BioGRID) [PMID 34079125]; EPB41 (BioGRID) [PMID 34079125]; EPB41L1 (BioGRID) [PMID 34079125]; EPB41L2 (BioGRID) [PMID 34079125]; EPB41L3 (BioGRID) [PMID 34079125]; EPB41L5 (BioGRID) [PMID 34079125]; EPHA2 (BioGRID) [PMID 34079125]; EPHA7 (BioGRID) [PMID 34079125]; ERBIN (BioGRID) [PMID 34079125]; ERICH5 (BioGRID) [PMID 34079125]; ESR1 (IntAct/BioGRID) [PMID 31527615]; ESYT1 (BioGRID) [PMID 34079125]; ESYT2 (BioGRID) [PMID 34079125]; EWSR1 (BioGRID) [PMID 24999758]; EXOC3 (BioGRID) [PMID 34079125]; EZH2 (BioGRID) [PMID 36517590].
MARCKS interacts with FAF2 (BioGRID) [PMID 34079125]; FAM114A2 (BioGRID) [PMID 34079125]; FAM131B (BioGRID) [PMID 34079125]; FAM171A1 (BioGRID) [PMID 34079125]; FAM171A2 (BioGRID) [PMID 34079125]; FAM171B (BioGRID) [PMID 34079125]; FAM83B (BioGRID) [PMID 34079125]; FAM91A1 (BioGRID) [PMID 34079125]; FARP1 (BioGRID) [PMID 34079125]; FBXW11 (BioGRID) [PMID 25515538]; FERMT2 (BioGRID) [PMID 34079125]; FKBP3 (BioGRID) [PMID 24981860]; FKBP8 (BioGRID) [PMID 34079125]; FLOT2 (BioGRID) [PMID 34079125]; FLVCR1 (BioGRID) [PMID 34079125]; FNDC3A (BioGRID) [PMID 32963011, 34079125]; FNDC3B (BioGRID) [PMID 30942445]; FRS2 (BioGRID) [PMID 34079125]; FSCN1 (BioGRID) [PMID 31298480]; FZR1 (BioGRID) [PMID 33306668]; GAB1 (BioGRID) [PMID 34079125]; GGH (BioGRID) [PMID 24981860]; GNAI3 (BioGRID) [PMID 34079125]; GOLGA3 (BioGRID) [PMID 34079125]; GOLGA5 (BioGRID) [PMID 34079125].
MARCKS interacts with GOPC (BioGRID) [PMID 34079125]; GORASP2 (BioGRID) [PMID 34079125]; GPAT3 (BioGRID) [PMID 34079125]; GPAT4 (BioGRID) [PMID 34079125]; GPR89A (BioGRID) [PMID 34079125]; GPR89B (BioGRID) [PMID 34079125]; GPRC5C (BioGRID) [PMID 34079125]; GPRIN1 (BioGRID) [PMID 34079125]; GPRIN3 (BioGRID) [PMID 34079125]; HAPSTR1 (BioGRID) [PMID 35776542]; HDLBP (BioGRID) [PMID 36244648]; HINT1 (BioGRID) [PMID 30942445]; HK1 (BioGRID) [PMID 34079125]; HLA-A (BioGRID) [PMID 34079125]; HLA-C (BioGRID) [PMID 34079125]; HM13 (BioGRID) [PMID 34079125]; HMGN1 (BioGRID) [PMID 24981860]; HMOX2 (BioGRID) [PMID 34079125]; HNRNPM (BioGRID) [PMID 35831314]; HNRNPU (BioGRID) [PMID 22939629, 30942445]; HRAS (IntAct/BioGRID) [PMID 30194290, 30639242]; HSP90AA1 (BioGRID) [PMID 22939629]; HSP90B1 (BioGRID) [PMID 24981860]; HSPE1 (BioGRID) [PMID 24981860]; IGF2BP3 (BioGRID) [PMID 35031058].
MARCKS interacts with IGF2R (BioGRID) [PMID 30942445, 34079125]; INS (BioGRID) [PMID 32457219]; IQGAP1 (BioGRID) [PMID 34079125]; IRS4 (BioGRID) [PMID 34079125]; ITGA2 (BioGRID) [PMID 34079125]; ITGA6 (BioGRID) [PMID 34079125]; ITGB1 (BioGRID) [PMID 34079125]; JAM3 (BioGRID) [PMID 34079125]; JPH1 (BioGRID) [PMID 34079125]; JUP (BioGRID) [PMID 34079125]; KCNK3 (IntAct) [PMID 36012204]; KCTD10 (BioGRID) [PMID 31280863]; KIAA0319L (BioGRID) [PMID 34079125]; KIDINS220 (BioGRID) [PMID 34079125]; KIRREL1 (BioGRID) [PMID 34079125]; KPNA2 (BioGRID) [PMID 30942445]; KRAS (IntAct/BioGRID) [PMID 30194290, 34079125]; LAMP1 (BioGRID) [PMID 34079125]; LAMP2 (BioGRID) [PMID 34079125]; LAMP3 (BioGRID) [PMID 34079125]; LAMTOR1 (BioGRID) [PMID 34079125]; LARP7 (BioGRID) [PMID 30942445]; LBR (BioGRID) [PMID 34079125]; LEMD3 (BioGRID) [PMID 34079125]; LLGL1 (BioGRID) [PMID 34079125].
MARCKS interacts with LMAN1 (BioGRID) [PMID 34079125]; LMF2 (BioGRID) [PMID 34079125]; LMNB1 (BioGRID) [PMID 34079125]; LNPEP (BioGRID) [PMID 34079125]; LNPK (BioGRID) [PMID 34079125]; LRRC59 (BioGRID) [PMID 34079125]; LSR (BioGRID) [PMID 34079125]; LYN (BioGRID) [PMID 34079125]; MACF1 (BioGRID) [PMID 34079125]; MACO1 (BioGRID) [PMID 34079125]; MAP4K4 (BioGRID) [PMID 34079125]; MAPK13 (IntAct) [PMID 19135240]; MAPT (IntAct) [PMID 26269332, 35063084]; MARCKSL1 (BioGRID) [PMID 34079125]; MARK1 (BioGRID) [PMID 34079125]; MARK2 (BioGRID) [PMID 34079125]; MARK3 (BioGRID) [PMID 34079125]; MAVS (BioGRID) [PMID 34079125]; MB21D2 (BioGRID) [PMID 34079125]; MBOAT7 (BioGRID) [PMID 34079125]; MCAM (BioGRID) [PMID 34079125]; MICALL1 (BioGRID) [PMID 34079125]; MIF (BioGRID) [PMID 24981860]; MMGT1 (BioGRID) [PMID 34079125]; MPP1 (BioGRID) [PMID 34079125].
MARCKS interacts with MPP7 (BioGRID) [PMID 34079125]; MRPL49 (BioGRID) [PMID 30942445]; MSX2 (BioGRID) [PMID 35356984]; MTARC2 (BioGRID) [PMID 34079125]; MTMR1 (BioGRID) [PMID 34079125]; MYC (BioGRID) [PMID 35013218]; MYCN (BioGRID) [PMID 35013218]; MYLK4 (IntAct/BioGRID) [PMID 32707033]; MYO1B (BioGRID) [PMID 34079125]; MYO1D (BioGRID) [PMID 34079125]; NAA40 (BioGRID) [PMID 33916271]; NACA (BioGRID) [PMID 24981860]; NAPA (IntAct) [PMID 28877994]; NAPG (IntAct) [PMID 28877994]; NCAM1 (BioGRID) [PMID 34079125]; NDC1 (BioGRID) [PMID 34079125]; NDRG1 (BioGRID) [PMID 34079125]; NECTIN2 (BioGRID) [PMID 34079125]; NEDD4 (IntAct/BioGRID) [PMID 24981860]; NF2 (BioGRID) [PMID 34079125]; NHERF1 (BioGRID) [PMID 34079125]; NHSL3 (BioGRID) [PMID 34079125]; NIBAN2 (BioGRID) [PMID 34079125]; NMT1 (BIND/BioGRID/HPRD) [PMID 10734119, 30942445, 34079125]; NMT2 (BioGRID) [PMID 34079125].
MARCKS interacts with NOC2L (BioGRID) [PMID 34079125]; NOTCH1 (BioGRID) [PMID 34079125]; NOTCH2 (BioGRID) [PMID 34079125]; NRAS (IntAct/BioGRID) [PMID 30194290]; NSDHL (BioGRID) [PMID 34079125]; NTRK1 (BioGRID) [PMID 25921289]; NUMB (BioGRID) [PMID 34079125]; NUMBL (BioGRID) [PMID 34079125]; OCIAD1 (BioGRID) [PMID 34079125]; OCLN (BioGRID) [PMID 34079125]; OCRL (BioGRID) [PMID 34079125]; OSBPL11 (BioGRID) [PMID 34079125]; OSBPL8 (BioGRID) [PMID 34079125]; PAG1 (BioGRID) [PMID 34079125]; PAK4 (BioGRID) [PMID 34079125]; PALD1 (BioGRID) [PMID 34079125]; PALM (BioGRID) [PMID 34079125]; PALM2AKAP2 (BioGRID) [PMID 34079125]; PARK7 (BioGRID) [PMID 24981860]; PCDH7 (BioGRID) [PMID 34079125]; PDIA3 (BioGRID) [PMID 24981860, 30942445]; PDIA4 (BioGRID) [PMID 24981860, 35831314]; PDLIM5 (BioGRID) [PMID 35831314]; PDXDC1 (BioGRID) [PMID 34079125]; PDZD8 (BioGRID) [PMID 34079125].
MARCKS interacts with PEAK1 (BioGRID) [PMID 34079125]; PEBP1 (IntAct/BioGRID) [PMID 24981860, 31980649, 34079125]; PFN1 (BioGRID) [PMID 24981860]; PGAM1 (BioGRID) [PMID 24981860]; PGK1 (BioGRID) [PMID 24981860]; PGRMC1 (BioGRID) [PMID 34079125]; PGRMC2 (BioGRID) [PMID 34079125]; PHACTR4 (BioGRID) [PMID 34079125]; PHB1 (BioGRID) [PMID 34079125]; PHGDH (IntAct) [PMID 28877994]; PHOSPHO1 (IntAct/BioGRID) [PMID 28330616]; PI4KA (BioGRID) [PMID 34079125]; PICALM (BioGRID) [PMID 34079125]; PIH1D1 (BioGRID) [PMID 28515276]; PIK3R2 (BioGRID) [PMID 34079125]; PINK1 (BioGRID) [PMID 31300519]; PIP5K1A (BioGRID) [PMID 34079125]; PKN1 (BioGRID/HPRD) [PMID 8557118, 11930178]; PKP2 (BioGRID) [PMID 34079125]; PKP4 (BioGRID) [PMID 34079125]; PLD1 (BioGRID) [PMID 34079125]; PLEKHA1 (BioGRID) [PMID 34079125]; PLEKHA4 (BioGRID) [PMID 31091453]; PLEKHA5 (BioGRID) [PMID 34079125]; PLEKHA7 (IntAct) [PMID 28877994].
MARCKS interacts with PLOD2 (BioGRID) [PMID 30942445]; PLS1 (BioGRID) [PMID 34079125]; PLXNB2 (BioGRID) [PMID 34079125]; PODXL (BioGRID) [PMID 34079125]; PPFIA1 (BioGRID) [PMID 34079125]; PPFIBP1 (BioGRID) [PMID 34079125]; PPIB (BioGRID) [PMID 24981860]; PPM1B (BioGRID) [PMID 37506885]; PPP2CA (BioGRID) [PMID 30942445]; PRAF2 (BioGRID) [PMID 34079125]; PRDX1 (BioGRID) [PMID 30942445]; PREB (BioGRID) [PMID 34079125]; PRKACA (BioGRID) [PMID 22863883]; PRKAR2A (BioGRID) [PMID 34079125]; PRKCA (HPRD) [PMID 11930178]; PRKCB (BioGRID/HPRD) [PMID 8557118, 11930178]; PRKCI (BioGRID) [PMID 36736316]; PRKCSH (BioGRID) [PMID 24981860]; PRKCZ (IntAct/BioGRID) [PMID 7588787, 32707033]; PRKN (BioGRID) [PMID 24244333]; PSD3 (BioGRID) [PMID 34079125]; PSMA3 (BioGRID) [PMID 30942445]; PSME3 (BioGRID) [PMID 35831314]; PTBP3 (IntAct) [PMID 22575643]; PTDSS1 (BioGRID) [PMID 34079125].
MARCKS interacts with PTEN (BioGRID) [PMID 32249768]; PTMA (BioGRID) [PMID 24981860]; PTMS (BioGRID) [PMID 24981860]; PTPN1 (BioGRID) [PMID 34079125]; PTPN11 (BioGRID) [PMID 35831314]; PTPN13 (BioGRID) [PMID 34079125]; PTPN14 (BioGRID) [PMID 34079125]; PTPRG (BioGRID) [PMID 34079125]; RAB11A (BioGRID) [PMID 34079125]; RAB11FIP1 (BioGRID) [PMID 34079125]; RAB11FIP5 (BioGRID) [PMID 34079125]; RAB13 (BioGRID) [PMID 34079125]; RAB1A (BioGRID) [PMID 34079125, 35831314]; RAB23 (BioGRID) [PMID 34079125]; RAB2A (BioGRID) [PMID 34079125]; RAB34 (BioGRID) [PMID 30942445]; RAB35 (BioGRID) [PMID 34079125]; RAB3GAP1 (BioGRID) [PMID 34079125]; RAB3GAP2 (BioGRID) [PMID 34079125]; RAB5A (BioGRID) [PMID 34079125]; RAB6A (BioGRID) [PMID 34079125]; RAB7A (BioGRID) [PMID 34079125]; RABL3 (BioGRID) [PMID 34079125]; RAC1 (BioGRID) [PMID 31871319]; RAC2 (BioGRID) [PMID 31871319].
MARCKS interacts with RAC3 (BioGRID) [PMID 31871319]; RAF1 (BioGRID) [PMID 36244648]; RAI14 (BioGRID) [PMID 30942445, 34079125]; RAP1A (BioGRID) [PMID 34079125]; RASAL2 (BioGRID) [PMID 34079125]; RBM8A (BioGRID) [PMID 24981860]; RDX (BioGRID) [PMID 34079125]; RELL1 (BioGRID) [PMID 34079125]; REPS1 (BioGRID) [PMID 34079125]; RETREG1 (BioGRID) [PMID 34079125]; RFT1 (BioGRID) [PMID 34079125]; RHOA (BioGRID) [PMID 31871319]; RHOB (BioGRID) [PMID 31871319, 34079125]; RHOC (BioGRID) [PMID 31871319]; RHOD (BioGRID) [PMID 31871319]; RHOF (BioGRID) [PMID 31871319]; RHOG (BioGRID) [PMID 31871319]; RHOH (BioGRID) [PMID 31871319]; RHOJ (BioGRID) [PMID 31871319]; RHOQ (BioGRID) [PMID 31871319]; RHOU (BioGRID) [PMID 26598620, 31871319]; RHOV (BioGRID) [PMID 31871319]; RICTOR (BioGRID) [PMID 30942445, 34079125]; RIPK4 (IntAct/BioGRID) [PMID 32707033]; RND1 (BioGRID) [PMID 31871319].
MARCKS interacts with RND2 (BioGRID) [PMID 31871319]; RND3 (BioGRID) [PMID 31871319]; RNF20 (BioGRID) [PMID 30942445]; RNF40 (BioGRID) [PMID 30942445]; RNF8 (BioGRID) [PMID 35831895]; ROBO1 (BioGRID) [PMID 34079125]; ROR2 (BioGRID) [PMID 34079125]; RPA2 (BioGRID) [PMID 22863883]; RPL15 (BioGRID) [PMID 34079125]; RPL18A (BioGRID) [PMID 34079125]; RPL34 (BioGRID) [PMID 34079125]; RPL38 (BioGRID) [PMID 30942445]; RPL5 (BioGRID) [PMID 30942445]; RPN1 (IntAct/BioGRID) [PMID 28877994, 34079125]; RPN2 (BioGRID) [PMID 36168628]; RPRD1B (IntAct/BioGRID) [PMID 24981860, 28877994]; RPS12 (BioGRID) [PMID 30942445]; RPS23 (BioGRID) [PMID 34079125]; RPS28 (BioGRID) [PMID 24981860]; RPS3 (BioGRID) [PMID 34079125]; RPS6KA2 (BioGRID) [PMID 31678930]; RPS9 (BioGRID) [PMID 34079125]; RPSA (IntAct) [PMID 28877994]; RRAGD (BioGRID) [PMID 34079125]; RRBP1 (IntAct) [PMID 28877994].
MARCKS interacts with RSPRY1 (IntAct) [PMID 28877994]; RUVBL1 (BioGRID) [PMID 30942445]; RYBP (IntAct) [PMID 34316702]; SAFB (IntAct) [PMID 28877994]; SCAMP1 (BioGRID) [PMID 34079125]; SCAMP3 (BioGRID) [PMID 34079125]; SCARB1 (BioGRID) [PMID 34079125]; SCD5 (BioGRID) [PMID 34079125]; SCRIB (BioGRID) [PMID 34079125]; SCYL2 (BioGRID) [PMID 34079125]; SDC4 (IntAct) [PMID 28877994]; SEC13 (IntAct) [PMID 28877994]; SEC22B (BioGRID) [PMID 34079125]; SEC23A (IntAct) [PMID 28877994]; SEC23B (IntAct) [PMID 28877994]; SEC23IP (BioGRID) [PMID 34079125]; SEC24C (IntAct) [PMID 28877994]; SEH1L (IntAct) [PMID 28877994]; SEMA7A (IntAct) [PMID 28877994]; SEPHS1 (IntAct) [PMID 28877994]; SEPTIN2 (IntAct/BioGRID) [PMID 28877994, 34079125]; SEPTIN7 (IntAct/BioGRID) [PMID 28877994, 34079125]; SEPTIN9 (BioGRID) [PMID 34079125]; SERPINH1 (IntAct) [PMID 28877994]; SET (IntAct) [PMID 28877994].
MARCKS interacts with SETD1A (IntAct) [PMID 28877994]; SF1 (IntAct) [PMID 28877994]; SFPQ (IntAct) [PMID 28877994]; SFXN1 (IntAct/BioGRID) [PMID 29568061]; SGF29 (IntAct) [PMID 28877994]; SGK1 (IntAct) [PMID 17353931]; SGTA (IntAct) [PMID 28877994]; SH3GL1 (IntAct) [PMID 28877994]; SH3KBP1 (IntAct) [PMID 28877994]; SHKBP1 (IntAct) [PMID 28877994]; SIPA1L3 (IntAct) [PMID 28877994]; SIRT2 (BioGRID) [PMID 34079125]; SLBP (IntAct) [PMID 28877994]; SLC12A2 (BioGRID) [PMID 34079125]; SLC12A7 (BioGRID) [PMID 34079125]; SLC16A1 (BioGRID) [PMID 34079125]; SLC19A1 (BioGRID) [PMID 34079125]; SLC1A3 (BioGRID) [PMID 34079125]; SLC1A5 (BioGRID) [PMID 34079125]; SLC20A2 (BioGRID) [PMID 34079125]; SLC25A4 (BioGRID) [PMID 34079125]; SLC29A1 (BioGRID) [PMID 34079125]; SLC2A1 (BioGRID) [PMID 34079125]; SLC30A1 (BioGRID) [PMID 34079125]; SLC33A1 (BioGRID) [PMID 34079125].
MARCKS interacts with SLC38A1 (BioGRID) [PMID 34079125]; SLC38A2 (BioGRID) [PMID 34079125]; SLC39A10 (BioGRID) [PMID 34079125]; SLC39A14 (BioGRID) [PMID 34079125]; SLC39A6 (BioGRID) [PMID 34079125]; SLC3A2 (BioGRID) [PMID 34079125]; SLC4A1AP (BioGRID) [PMID 30942445]; SLC4A7 (BioGRID) [PMID 34079125]; SLC6A15 (BioGRID) [PMID 34079125]; SLC6A8 (BioGRID) [PMID 34079125]; SLC7A1 (BioGRID) [PMID 34079125]; SLC7A11 (BioGRID) [PMID 34079125]; SLC7A2 (BioGRID) [PMID 34079125]; SLC7A5 (BioGRID) [PMID 34079125]; SLCO4A1 (BioGRID) [PMID 34079125]; SMCR8 (BioGRID) [PMID 34079125]; SMN1 (IntAct) [PMID 28877994]; SMN2 (IntAct) [PMID 28877994]; SMPD4 (BioGRID) [PMID 34079125]; SMTN (IntAct) [PMID 28877994]; SNAP23 (BioGRID) [PMID 34079125]; SNAP29 (BioGRID) [PMID 34079125]; SNAP47 (BioGRID) [PMID 34079125]; SNAPIN (BioGRID) [PMID 34079125]; SNRNP70 (IntAct) [PMID 28877994].
MARCKS interacts with SNRPE (BioGRID) [PMID 34079125]; SNW1 (IntAct) [PMID 28877994]; SNX2 (BioGRID) [PMID 34079125]; SNX3 (BioGRID) [PMID 34079125]; SNX6 (BioGRID) [PMID 34079125]; SNX9 (IntAct) [PMID 28877994]; SOD1 (BioGRID) [PMID 24981860]; SORBS1 (IntAct) [PMID 28877994]; SORBS2 (IntAct) [PMID 28877994]; SPINT1 (IntAct) [PMID 28877994]; SPP1 (BioGRID) [PMID 22779921]; SPRY4 (BioGRID) [PMID 34079125]; SPTAN1 (IntAct/BioGRID) [PMID 28877994, 34079125]; SPTBN1 (IntAct/BioGRID) [PMID 28877994, 34079125]; SPTBN2 (BioGRID) [PMID 34079125]; SQSTM1 (IntAct) [PMID 28877994]; SRC (IntAct) [PMID 28877994]; SRPRA (BioGRID) [PMID 34079125]; SRPRB (BioGRID) [PMID 34079125]; SRRM2 (IntAct) [PMID 28877994]; SRRT (IntAct) [PMID 28877994]; SSR1 (IntAct/BioGRID) [PMID 28877994, 34079125]; SSRP1 (BioGRID) [PMID 30942445]; STEAP3 (BioGRID) [PMID 34079125]; STIM1 (BioGRID) [PMID 34079125].
MARCKS interacts with STIM2 (BioGRID) [PMID 34079125]; STMN1 (BioGRID) [PMID 24981860]; STOML2 (IntAct) [PMID 28877994]; STON2 (IntAct) [PMID 28877994]; STT3A (BioGRID) [PMID 34079125]; STT3B (BioGRID) [PMID 34079125]; STUB1 (BioGRID) [PMID 34079125]; STX12 (BioGRID) [PMID 34079125]; STX18 (BioGRID) [PMID 34079125]; STX5 (BioGRID) [PMID 34079125]; STX6 (BioGRID) [PMID 34079125]; STX7 (BioGRID) [PMID 34079125]; SUMO2 (BioGRID) [PMID 24981860]; SUN1 (BioGRID) [PMID 34079125]; SWAP70 (BioGRID) [PMID 34079125]; TACC1 (BioGRID) [PMID 34079125]; TAX1BP1 (BioGRID) [PMID 33545068]; TBC1D10B (BioGRID) [PMID 34079125]; TEP1 (BioGRID) [PMID 30942445]; TEX264 (BioGRID) [PMID 34079125]; TFRC (BioGRID) [PMID 34079125]; TGOLN2 (BioGRID) [PMID 35696571]; TKT (BioGRID) [PMID 24981860]; TMCO1 (BioGRID) [PMID 34079125]; TMEM109 (BioGRID) [PMID 34079125].
MARCKS interacts with TMEM199 (BioGRID) [PMID 34079125]; TMEM209 (BioGRID) [PMID 34079125]; TMEM38B (BioGRID) [PMID 34079125]; TMEM51 (BioGRID) [PMID 34079125]; TMEM87A (BioGRID) [PMID 34079125]; TMPO (BioGRID) [PMID 34079125]; TMX1 (BioGRID) [PMID 34079125]; TNKS1BP1 (BioGRID) [PMID 34079125]; TNPO1 (BioGRID) [PMID 30942445]; TOB1 (BioGRID/HPRD) [PMID 11327693]; TOMM22 (BioGRID) [PMID 34079125]; TOMM70 (IntAct) [PMID 32728199]; TOR1AIP1 (BioGRID) [PMID 34079125]; TOR1AIP2 (BioGRID) [PMID 34079125]; TPD52L2 (BioGRID) [PMID 34079125]; TPI1 (BioGRID) [PMID 24981860]; TPM3 (BioGRID) [PMID 24981860]; TRAF6 (IntAct) [PMID 17353931]; TRIM24 (IntAct/BioGRID) [PMID 24981860]; TRIM25 (IntAct) [PMID 22810585]; TRIM29 (BioGRID) [PMID 26381412]; TRIM67 (BioGRID) [PMID 36215168]; TUBGCP3 (BioGRID) [PMID 23443559]; TXNDC16 (IntAct/BioGRID) [PMID 22119785]; UBIAD1 (BioGRID) [PMID 34079125].
MARCKS interacts with UBQLN2 (BioGRID) [PMID 22863883, 30442662]; UBXN4 (BioGRID) [PMID 34079125]; UHMK1 (BioGRID) [PMID 30929966]; ULK1 (IntAct/BioGRID) [PMID 32707033]; UNC13B (BioGRID) [PMID 34079125]; UNC5B (BioGRID) [PMID 34079125]; USE1 (BioGRID) [PMID 34079125]; USP6NL (BioGRID) [PMID 34079125]; UTRN (BioGRID) [PMID 34079125]; VAMP2 (BioGRID) [PMID 34079125]; VAMP3 (BioGRID) [PMID 34079125]; VAMP7 (BioGRID) [PMID 34079125]; VAMP8 (BioGRID) [PMID 34079125]; VANGL1 (BioGRID) [PMID 34079125]; VANGL2 (BioGRID) [PMID 34079125]; VAPA (BioGRID) [PMID 34079125]; VAPB (BioGRID) [PMID 34079125]; VAT1 (BioGRID) [PMID 34079125]; VCP (BioGRID) [PMID 35562734]; VEZT (BioGRID) [PMID 34079125]; VPS13A (BioGRID) [PMID 34079125]; VPS13C (BioGRID) [PMID 34079125]; VPS45 (BioGRID) [PMID 34079125]; VRK2 (BioGRID) [PMID 34079125]; VTI1A (BioGRID) [PMID 34079125].
MARCKS interacts with WDR11 (BioGRID) [PMID 34079125]; WDR20 (BioGRID) [PMID 34079125]; WDR41 (BioGRID) [PMID 34079125]; WDR44 (BioGRID) [PMID 34079125]; WDR5 (BioGRID) [PMID 30942445]; WDR6 (BioGRID) [PMID 34079125]; WDR77 (BioGRID) [PMID 28977470]; XRCC6 (BioGRID) [PMID 30942445]; YES1 (BioGRID) [PMID 34079125]; YKT6 (BioGRID) [PMID 34079125]; YWHAB (BioGRID) [PMID 24981860]; YWHAZ (BioGRID) [PMID 35831314]; ZBTB2 (BioGRID) [PMID 33301849]; ZC3HAV1 (BioGRID) [PMID 34079125]; ZDHHC5 (BioGRID) [PMID 34079125]; ZNF598 (BioGRID) [PMID 28685749]; ZRANB1 (BioGRID) [PMID 35944360]; ZYX (BioGRID) [PMID 34079125].